# nucleotide-excision repair

Organism: Saccharomyces cerevisiae S288C
Source: Gene Ontology annotations
Aspect: biological process
Evidence codes: IBA biological aspect of ancestor; IDA direct assay; IEA electronic annotation; IGI genetic interaction; IMP mutant phenotype; IPI physical interaction; NAS non-traceable author statement; TAS traceable author statement

A DNA repair process in which a small region of the strand surrounding the damage is removed from the DNA helix as an oligonucleotide. The small gap left in the DNA helix is filled in by the sequential action of DNA polymerase and DNA ligase. Nucleotide excision repair recognizes a wide range of substrates, including damage caused by UV irradiation (pyrimidine dimers and 6-4 photoproducts) and chemicals (intrastrand cross-links and bulky adducts).

Genes annotated directly (41):
- CCL1 (TFIIH complex kinase subunit CCL1): involved in, IDA PMID:8631896
- CDC9 (DNA ligase (ATP) CDC9): involved in, IMP PMID:10052932
- CUL3 (cullin CUL3): involved in, NAS PMID:17296727
- DOT1 (histone methyltransferase DOT1): involved in, IGI with RAD1 PMID:17267293; IMP PMID:17267293
- ELA1 (elongin A): involved in, NAS PMID:17296727
- ELC1 (elongin C): involved in, NAS PMID:17296727
- HRQ1 (ATP-dependent 3'-5' DNA helicase): involved in, IGI with RAD4 PMID:24682993; IPI with RAD4 PMID:24682993; IBA; IEA
- HRT1 (SCF ubiquitin ligase complex subunit HRT1): involved in, NAS PMID:17296727
- KIN28 (TFIIH complex serine/threonine-protein kinase subunit KIN28): involved in, IDA PMID:8631896
- OGG1 (8-oxoguanine glycosylase OGG1): involved in, IEA
- POL30 (proliferating cell nuclear antigen): involved in, IMP PMID:9806417
- POL31 (DNA-directed DNA polymerase delta subunit POL31): involved in, TAS PMID:9745046
- POL32 (DNA polymerase delta subunit POL32): involved in, TAS PMID:9745046
- RAD1 (ssDNA endodeoxyribonuclease RAD1): involved in, IDA PMID:7559571
- RAD10 (DNA repair protein RAD10): involved in, IDA PMID:7559571
- RAD14 (DNA repair protein RAD14): involved in, IEA
- RAD16 (DNA repair protein RAD16): involved in, IBA; IEA
- RAD2 (ssDNA endodeoxyribonuclease RAD2): involved in, IDA PMID:7926735; IMP PMID:7926735; IEA; IBA
- RAD23 (Rad23p): involved in, IEA
- RAD24 (Rad24p): involved in, IMP PMID:11267834
- RAD26 (DNA-dependent ATPase RAD26): involved in, IGI with RPB9 PMID:17023424; IGI with RAD26 PMID:17023424
- RAD3 (TFIIH/NER complex ATP-dependent 5'-3' DNA helicase subunit RAD3): involved in, IMP PMID:7026973; IDA PMID:8631896; IEA; IBA
- RAD33 (Rad33p): involved in, IMP PMID:16595192
- RAD34 (Rad34p): involved in, IMP PMID:15916602; IMP PMID:18936173; IEA; IBA
- RAD4 (Rad4p): involved in, IMP PMID:18936173; IEA; IBA
- RAD51 (recombinase RAD51): involved in, IMP PMID:7026973
- RAD9 (chromatin-binding protein RAD9): involved in, IMP PMID:11267834
- RFA1 (replication factor A subunit protein RFA1): involved in, IDA PMID:8910442; IBA
- RFA2 (Rfa2p): involved in, IDA PMID:8910442; IMP PMID:8910442; IBA
- RFA3 (Rfa3p): involved in, IDA PMID:8910442
- RPT4 (proteasome regulatory particle base subunit RPT4): involved in, IGI with RAD23 PMID:11410533
- RPT6 (proteasome regulatory particle base subunit RPT6): involved in, IGI with RAD23 PMID:11410533
- SNF6 (Snf6p): involved in, IMP PMID:17013386; IPI with RAD4 PMID:17013386
- SSL1 (TFIIH/NER complex subunit SSL1): involved in, IMP PMID:7891722; IDA PMID:8631896; IEA; IBA
- SSL2 (TFIIH/NER complex ATPase/helicase subunit SSL2): involved in, IDA PMID:8631896; IEA
- TFB1 (TFIIH/NER complex subunit TFB1): involved in, IMP PMID:7891722; IDA PMID:8631896; IEA; IBA
- TFB2 (TFIIH/NER complex subunit TFB2): involved in, IDA PMID:8631896; IMP PMID:9235928; IEA; IBA
- TFB3 (TFIIH/NER complex subunit TFB3): involved in, IMP PMID:10681587; IDA PMID:8631896; IEA
- TFB4 (TFIIH/NER complex subunit TFB4): involved in, IMP PMID:10506223; IDA PMID:8631896; IEA; IBA
- TFB5 (TFIIH complex subunit TFB5): involved in, IMP PMID:17215295; IDA PMID:8631896; IEA
- TFB6 (TFIIH complex subunit TFB6): involved in, IDA PMID:8631896

Genes annotated directly: involved in, IBA (4):
MEC3 NTG1 NTG2 RAD7

Complexes and other annotated entities (3):
- NuA4 histone acetyltransferase complex: acts upstream of or within, IMP PMID:30473425
- CUL3-HRT1-ELC1-ELA1 ubiquitin ligase complex: involved in, NAS PMID:17296727
- General transcription factor TFIIH complex: involved in, IDA PMID:8631896

Further genes annotated to more specific terms (18):
- THP1 (Thp1p)
- RPB9 (DNA-directed RNA polymerase II core subunit RPB9)
- ABF1 (DNA-binding protein ABF1)
- HHT2 (histone H3)
- SEN1 (DNA/RNA helicase SEN1)
- POL2 (DNA polymerase epsilon catalytic subunit)
- SAC3 (Sac3p)
- DNL4 (DNA ligase (ATP) DNL4)
- POL3 (DNA-directed DNA polymerase delta POL3)
- HHT1 (histone H3)
- YRA1 (RNA-binding protein YRA1)
- HPR1 (Hpr1p)
- RAD28 (Rad28p)
- RTF1 (RNA polymerase-associated protein)
- SET2 (histone methyltransferase SET2)
- SUB2 (ATP-dependent RNA helicase SUB2)
- THO2 (Tho2p)
- PAF1 (Paf1p)

Identifier: GO:0006289
Synonyms: NER; pyrimidine-dimer repair, DNA damage excision
Parent terms: is a DNA repair
Child terms with annotated genes: nucleotide-excision repair, DNA damage recognition (7); transcription-coupled nucleotide-excision repair (11); nucleotide-excision repair, preincision complex assembly (1); nucleotide-excision repair, DNA gap filling (3); global genome nucleotide-excision repair (10); nucleotide-excision repair involved in interstrand cross-link repair (2)
